Organism: Homo sapiens
Source: Alliance of Genome Resources disease annotations
Evidence codes: IAGP association of genotype and phenotype

Associated genes (1):
- MYL2 (myosin light chain 2): implicated, IAGP

Disease: infantile-onset myofibrillar myopathy 12 with cardiomyopathy
A myofibrillar myopathy that is characterized by tremor or clonus at birth, followed by onset of rapidly progressive generalized muscle weakness and dilated cardiomyopathy and cardiac failure and that has material basis in homozygous or compound heterozygous mutation in the MYL2 gene on chromosome 12q23.
Identifier: DOID:0051044
Synonyms: MFM12; Myofibrillar Myopathy 12
Parent terms: is a autosomal recessive disease; is a myofibrillar myopathy
